Organism: Homo sapiens
Source: Gene Ontology annotations
Aspect: molecular function
Evidence codes: EXP inferred from experiment; IBA biological aspect of ancestor; IEA electronic annotation

Genes annotated directly (1):
- SMS: enables, EXP PMID:18367445; IEA; IBA

GO term: spermine synthase activity
Catalysis of the reaction: S-adenosylmethioninamine + spermidine = 5'-methylthioadenosine + spermine.
Identifier: GO:0016768
Parent terms: is a transferase activity, transferring alkyl or aryl (other than methyl) groups
